microRNA set: calcium ion import (GO:0070509)
Species: Mus musculus
Database: miEAA, GO Annotations indirect mature

microRNAs (61):
- mmu-let-7b-5p
- mmu-miR-1192
- mmu-miR-136-5p
- mmu-miR-153-3p
- mmu-miR-15a-5p
- mmu-miR-17-5p
- mmu-miR-181a-5p
- mmu-miR-188-5p
- mmu-miR-190a-5p
- mmu-miR-194-5p
- mmu-miR-1942
- mmu-miR-19b-3p
- mmu-miR-2136
- mmu-miR-216a-5p
- mmu-miR-218-5p
- mmu-miR-26a-5p
- mmu-miR-297a-5p
- mmu-miR-297b-3p
- mmu-miR-297b-5p
- mmu-miR-297c-5p
- mmu-miR-301b-3p
- mmu-miR-3065-5p
- mmu-miR-3071-5p
- mmu-miR-3078-5p
- mmu-miR-324-3p
- mmu-miR-340-5p
- mmu-miR-344d-3p
- mmu-miR-344e-3p
- mmu-miR-34b-5p
- mmu-miR-362-5p
- mmu-miR-410-3p
- mmu-miR-425-5p
- mmu-miR-466a-3p
- mmu-miR-466d-3p
- mmu-miR-466d-5p
- mmu-miR-466e-3p
- mmu-miR-466i-5p
- mmu-miR-466k
- mmu-miR-466l-5p
- mmu-miR-466n-3p
- mmu-miR-466n-5p
- mmu-miR-467g
- mmu-miR-495-3p
- mmu-miR-5101
- mmu-miR-5104
- mmu-miR-5119
- mmu-miR-541-5p
- mmu-miR-543-3p
- mmu-miR-544-5p
- mmu-miR-592-5p
- mmu-miR-669a-5p
- mmu-miR-669f-3p
- mmu-miR-669f-5p
- mmu-miR-669l-5p
- mmu-miR-669m-3p
- mmu-miR-669p-5p
- mmu-miR-742-3p
- mmu-miR-758-3p
- mmu-miR-764-5p
- mmu-miR-7b-5p
- mmu-miR-9-5p
